Organism: Homo sapiens
Source: Harmonizome dataset HMDB Metabolites of Enzymes
Set type: metabolite
Association: protein-metabolite associations by manual literature curation
Measurement: association by literature curation

Genes (77):
PLSCR1, ATP8A2, LPCAT2, MOGAT2, PLA2G4D, PLD3, PCYT1B, PLA2G2E, PLA2G1B, PLA2G15, PCTP, PLA2G4E, PLSCR4, ATP8A1, ARFGAP1, PEBP1, PLA2G5, PLCD3, PLA2G2F, PLD4, PLTP, ATP8B1, PLA2G12B, PLA2G2D, ATP8B4,
CHKA, PLD1, CEPT1, LPCAT3, LCAT, SCGB1A1, PLA2G2A, PLA2G6, ATP8B3, ATP10B, PLA2G4F, PITPNM2, ATP9A, PLD6, APOA5, LPCAT1, LYPLA2, PLA2G4B, PLSCR5, PLA2G3, PLA2G10, PEMT, PTDSS1, ABCB4, PITPNB,
ATP11B, PLA2G2C, LRAT, SGMS2, PEBP4, ATP10D, PNPLA6, LYPLA1, PLA2G12A, CHPT1, PITPNA, CLC, ATP8B2, PLSCR3, ATP10A, SGMS1, PITPNM3, PCYT1A, PLSCR2, PITPNM1, PLA2G4A, BDH1, PLB1, ATP11C, PLD2,
ATP11A, PLA2G4C

Gene set: PC(18:2(9Z,12Z)/18:2(9Z,12Z))
Link: http://www.hmdb.ca/metabolites/HMDB08138
